Juvenile-onset diabetes mellitus-central and peripheral neurodegeneration syndrome ORPHA:445062
Homo sapiens, Enrichr library Orphanet Augmented 2021

Set type: genes associated with a disease
Resource: http://www.orphadata.org/

Genes (101):
- ABHD13 (abhydrolase domain containing 13)
- AHR (aryl hydrocarbon receptor)
- APOL6 (apolipoprotein L6)
- ARFGAP3 (ARF GTPase activating protein 3)
- ARFIP1 (ARF interacting protein 1)
- ARHGAP18 (Rho GTPase activating protein 18)
- ATF6 (activating transcription factor 6)
- ATL3 (atlastin GTPase 3)
- BCL10 (BCL10 immune signaling adaptor)
- BIRC2 (baculoviral IAP repeat containing 2)
- BLZF1 (basic leucine zipper nuclear factor 1)
- BNIP2 (BCL2 interacting protein 2)
- BROX (BRO1 domain and CAAX motif containing)
- CARD6 (caspase recruitment domain family member 6)
- CASP4 (caspase 4)
- CASP7 (caspase 7)
- CCPG1 (cell cycle progression 1)
- CD164 (CD164 molecule)
- CMTM6 (CKLF like MARVEL transmembrane domain containing 6)
- COG3 (component of oligomeric golgi complex 3)
- COQ10B (coenzyme Q10B)
- CPD (carboxypeptidase D)
- CTBS (chitobiase)
- DNAJB14 (DnaJ heat shock protein family (Hsp40) member B14)
- DNAJB9 (DnaJ heat shock protein family (Hsp40) member B9)
- DNAJC3 (DnaJ heat shock protein family (Hsp40) member C3)
- DRAM1 (DNA damage regulated autophagy modulator 1)
- DTX3L (deltex E3 ubiquitin ligase 3L)
- EDEM3 (ER degradation enhancing alpha-mannosidase like protein 3)
- ELF1 (E74 like ETS transcription factor 1)
- ERP44 (endoplasmic reticulum protein 44)
- FBXL3 (F-box and leucine rich repeat protein 3)
- FICD (FIC domain protein adenylyltransferase)
- FNDC3B (fibronectin type III domain containing 3B)
- GALNT4 (polypeptide N-acetylgalactosaminyltransferase 4)
- GBP3 (guanylate binding protein 3)
- GNS (glucosamine (N-acetyl)-6-sulfatase)
- HERPUD1 (homocysteine inducible ER protein with ubiquitin like domain 1)
- HIPK3 (homeodomain interacting protein kinase 3)
- IFIH1 (interferon induced with helicase C domain 1)
- IFNAR1 (interferon alpha and beta receptor subunit 1)
- IFNGR1 (interferon gamma receptor 1)
- IL1R1 (interleukin 1 receptor type 1)
- IQGAP1 (IQ motif containing GTPase activating protein 1)
- LACC1 (laccase domain multifunctional purine nucleosidase 1)
- LAMP2 (lysosome associated membrane protein 2)
- LYSMD3 (LysM domain containing 3)
- MAGT1 (magnesium transporter 1)
- MAP3K2 (mitogen-activated protein kinase kinase kinase 2)
- MFSD1 (major facilitator superfamily domain containing 1)
- MIA2 (MIA SH3 domain ER export factor 2)
- MIER1 (MIER1 transcriptional regulator)
- MTMR6 (myotubularin related protein 6)
- NBN (nibrin)
- NCK1 (NCK adaptor protein 1)
- NCOA4 (nuclear receptor coactivator 4)
- NFE2L2 (NFE2 like bZIP transcription factor 2)
- PGGT1B (protein geranylgeranyltransferase type I subunit beta)
- PLEKHF2 (pleckstrin homology and FYVE domain containing 2)
- PNPLA8 (patatin like domain 8, phospholipase A2)
- PRKAA1 (protein kinase AMP-activated catalytic subunit alpha 1)
- PYROXD1 (pyridine nucleotide-disulphide oxidoreductase domain 1)
- RNF13 (ring finger protein 13)
- RNF6 (ring finger protein 6)
- RP2 (RP2 activator of ARL3 GTPase)
- SAMD9 (sterile alpha motif domain containing 9)
- SEC24D (SEC24 homolog D, COPII component)
- SEL1L (SEL1L adaptor subunit of SYVN1 ubiquitin ligase)
- SGK3 (serum/glucocorticoid regulated kinase family member 3)
- SHOC2 (SHOC2 leucine rich repeat scaffold protein)
- SLC30A7 (solute carrier family 30 member 7)
- SLC33A1 (solute carrier family 33 member 1)
- SLC35F5 (solute carrier family 35 member F5)
- SP100 (SP100 nuclear body protein)
- SPCS3 (signal peptidase complex subunit 3)
- SPPL2A (signal peptide peptidase like 2A)
- SPTY2D1 (SPT2 chromatin protein domain containing 1)
- SQOR (sulfide quinone oxidoreductase)
- SSR1 (signal sequence receptor subunit 1)
- STAM2 (signal transducing adaptor molecule 2)
- TANK (TRAF family member associated NFKB activator)
- TBC1D23 (TBC1 domain family member 23)
- TBK1 (TANK binding kinase 1)
- TM9SF2 (transmembrane 9 superfamily member 2)
- TMBIM4 (transmembrane BAX inhibitor motif containing 4)
- TMED5 (transmembrane p24 trafficking protein 5)
- TMED7 (transmembrane p24 trafficking protein 7)
- TMEM87A (transmembrane protein 87A)
- TMEM87B (transmembrane protein 87B)
- TMF1 (TATA element modulatory factor 1)
- TOR1AIP1 (torsin 1A interacting protein 1)
- TRAM1 (translocation associated membrane protein 1)
- TUT7 (terminal uridylyl transferase 7)
- TVP23B (trans-golgi network vesicle protein 23 homolog B)
- UEVLD (UEV and lactate/malate dehyrogenase domains)
- UFL1 (UFM1 specific ligase 1)
- UFM1 (ubiquitin fold modifier 1)
- VPS4B (vacuolar protein sorting 4 homolog B)
- WASHC4 (WASH complex subunit 4)
- YIPF5 (Yip1 domain family member 5)
- ZNF654 (zinc finger protein 654)
